PMC4496176-oncotarget-06-8687-s003.xls-breast Down-Regulated-05323 Rheumatoid Arthritis 26
Homo sapiens, Enrichr library Rummagene signatures

Study: PMC4496176
Set type: gene sets mined from supplementary tables of open-access papers
Resource: https://rummagene.com/

Labelled down (16):
BACH2 CREB1 ETS2 FOXI1 HMX1 HOXA3 NANOG NANOGP1 NANOGP8 PAX1 PEBP1 RBPJ STAT1 STAT4 STAT6 ZNF219
